Transcription factor: POU2F3 (POU class 2 homeobox 3)
Species: Homo sapiens
Database: ChEA3 tissue library, urinary
Content: genes co-expressed with the factor in samples of this tissue

Co-expressed genes (300):
FUT2, CFAP97D1, LPO, PNLIPRP1, MYCBPAP, STRC, SYT5, CCDC38, HNRNPA1P54, ATP1A4, SH2D3A, SYNPO2L, RP11-44F14.1, PCDHB1, TMEM78, CCL16, CELP, ZBTB8B, SAG, CTD-3006G17.2, NIM1K, HINFP, ZNF347, ZNF674, WDR31,
BNIP3P28, SPIRE2, ADGRD2, TLCD2, AP4S1, C2orf81, KIF6, ZNF793, GRM6, TRIM72, DNAH2, OPRD1, CSF2RA, ZIK1P1, RP11-294O2.1, TAF8, WDR97, RP11-382D8.5, PXMP4, AK9, BCAS4, RD3, SSTR2, HCAR1, RAD51D,
ZNF70, ZNF556, SLC4A5, MOBP, C5AR2, CACNG8, KIR3DX1, FBXO48, MTO1, HYKK, RP11-286N22.8, KCNK6, AIPL1, MS4A10, RPS6KA5, FAM221A, ZNF774, CA5A, ZNF891, TVP23C, DNAL1, MIR9-1HG, CHST12, SPP2, AACS,
DAPK2, SLC5A5, AC073065.3, SLC25A16, LEP, ZBTB25, EIF3EP2, SEPTIN14, RP11-1016B18.1, ASB18, ISLR2, TCEANC2, CTCFL, PLEKHD1, GK5, CRX, HERC2P4, RP5-961K14.2, TMEM68, ARL11, CLN3, KLHL33, LRRC74B, TCEANC, RNFT2,
DZANK1, CTC-281F24.3, TSLIG3C, RP11-307A17.2, RP11-169L17.3, VMAC, CYP2B7P, RILPL2, TCF23, AMER3, CNR2, KAT7, SPATA31C1, ZBTB3, SPN, AC083899.1, GALR1, HERC4, HAMP, PRR27, OR7D2, RP4-701O16.5, FBXL18, FBXO27, C1orf167,
PLPP2, TAF1L, MSANTD1, USHBP1, PTGIR, GABPB2, SAR1B, MORN3, INPP5B, LGSN, FCAR, PCDHA9, THAP6, DRC8, RILPL1, RSPH3, MTND2P12, CABP4, CLK3, NPFFR1, SLC52A1, ZNF273, BEND2, PAAF1, RP1-34L19.1,
RP11-486A14.1, HOATZ, VPS53, FAM227A, CEP43, GPR82, SLC35E3, KCNA7, OPRM1, ZNF382, PCDHGA8, AGO3, IZUMO2, STKLD1, GFI1B, STMND1, RP11-586D19.1, AC111200.2, CFAP107, PTGR2, BRDT, KCNMB1, DRAXIN, MCF2L2, CDKL1,
TBC1D27P, GPR12, SLC27A5, CYP1A2, METTL21A, CEACAM8, FRMPD3, DAND5, CASP16P, HFE, ONECUT3, AC156455.2, ABCB9, DMBT1L1, ZNF766, EFCAB11, ZNF445, ABHD1, ZNF675, TRPC5, NLRP12, CNDP1, CDH8, TBX4, MYH7B,
SV2C, PTGES3L, SLC19A4P, AC016712.1, MPLKIP, IL12RB1, CTD-2521M24.4, P2RX5-TAX1BP3, ZIM3, FLJ42102, CCDC27, ZKSCAN3, ZBTB8A, MOGAT3, AMD1P4, IFT20, CIBAR1P2, PCSK7, ZNF713, PSMD10P2, HEMK1, MAPKAPK5, TMEM239, AL360294.1, AGBL2,
L2HGDH, SNX29P2, ARHGAP42P4, ZNF726, YWHAQP5, NWD1, DGKB, HSH2D, ARIH1, PABIR3, RBM22P2, SLC36A3, HMGB1P8, ZNF716, RPLP0P2, ZNF26, USP4, MRPS17P1, VTI1A, SLC25A45, LINC00933, NOS2P3, AP1M1, USP8, PCBD2,
CTRC, MTND1P10, MANSC1, IZUMO1, RDH13, ORC4, ZNF383, MPV17L, RP11-77H9.1, PMCHL1, LETM2, ATP6V0A2, GPALPP1, GTF2IRD2, LRRD1, SLC26A8, SVOP, RNF222, AGBL1, AGBL4, PAPOLG, RP1-296G17.3, AC004813.1, KCNB1, LGI1,
RP11-820K3.3, SLC13A5, ZDHHC24, ZNF506, CHST6, NEK5, AC105339.1, IDO2, RPS6P20, NEK8, TSPAN19, PRAM1, PLA2G2D, TMEM192, RPL21P135, GSTT4, MPIG6B, TSPAN31, DNAJC5B, SLC35A3, BEST1, GNRHR2, CORIN, FRRS1L, PDE12
